# positive regulation of monocyte chemotactic protein-1 production (GO:0071639)

Organism: Rattus norvegicus
Source: miEAA, GO Annotations indirect mature

microRNAs (3):
- rno-miR-542-3p
- rno-miR-141-3p
- rno-miR-203a-3p
